mRNA 3'-end processing
Saccharomyces cerevisiae S288C, Gene Ontology annotations

Any process involved in forming the mature 3' end of an mRNA molecule.

Identifier: GO:0031124
Synonyms: mRNA 3' end processing
Parent terms: is a mRNA processing; is a RNA 3'-end processing
Child terms with annotated genes: co-transcriptional mRNA 3'-end processing, cleavage and polyadenylation pathway (2)
Aspect: biological process
Evidence codes: IBA biological aspect of ancestor; IDA direct assay; IEA electronic annotation; IGI genetic interaction; IMP mutant phenotype

Genes annotated directly (31):
- STO1 (Sto1p): involved in, IMP PMID:10733586
- RNA15 (Rna15p): involved in, IDA PMID:22026644; IEA
- CBC2 (nuclear cap-binding protein subunit CBC2): involved in, IMP PMID:10733586
- FKH1 (forkhead family transcription factor FKH1): involved in, IMP PMID:12702877
- NAB3 (Nab3p): involved in, IMP PMID:11565036
- CDC73 (Cdc73p): involved in, IMP PMID:15149594
- PAP1 (polynucleotide adenylyltransferase PAP1): involved in, IDA PMID:1840648; IMP PMID:8524265
- PAF1 (Paf1p): involved in, IMP PMID:15149594
- RNA14 (cleavage polyadenylation factor subunit RNA14): involved in, IDA PMID:22026644; IEA
- SUB2 (ATP-dependent RNA helicase SUB2): involved in, IMP PMID:18614048
- YTH1 (cleavage polyadenylation factor RNA-binding subunit YTH1): involved in, IBA
- SAC3 (Sac3p): involved in, IMP PMID:18614048
- CTR9 (Ctr9p): involved in, IMP PMID:15149594
- PFS2 (cleavage polyadenylation factor subunit PFS2): involved in, IEA
- SSU72 (RNA polymerase II subunit A C-terminal domain phosphatase): involved in, IMP PMID:12704082
- CLP1 (cleavage polyadenylation factor subunit CLP1): involved in, IDA PMID:11344258; IDA PMID:22026644; IEA
- PTI1 (cleavage polyadenylation factor subunit PTI1): involved in, IEA
- REF2 (RNA-processing protein REF2): involved in, IMP PMID:7862160
- CTK3 (Ctk3p): involved in, IDA PMID:12504017
- SEN1 (DNA/RNA helicase SEN1): involved in, IMP PMID:11565036
- CTK1 (cyclin-dependent serine/threonine protein kinase CTK1): involved in, IDA PMID:12504017; IGI with PTI1 PMID:12504017; IMP PMID:12504017
- RTT103 (Rtt103p): involved in, IGI with CTK1 PMID:15565157; IGI with REF2 PMID:15565157; IGI with CTK2 PMID:15565157; IMP PMID:15565157; 2 more
- SWD2 (WD-repeat containing protein SWD2): involved in, IMP PMID:15146080
- THO2 (Tho2p): involved in, IMP PMID:18614048
- RTF1 (RNA polymerase-associated protein): involved in, IMP PMID:15149594
- THP1 (Thp1p): involved in, IMP PMID:18614048
- HPR1 (Hpr1p): involved in, IMP PMID:18614048
- NRD1 (Nrd1 complex RNA-binding subunit): involved in, IMP PMID:11565036; IEA
- PAB1 (polyadenylate-binding protein): acts upstream of or within, IMP PMID:9223284
- PCF11 (Pcf11p): involved in, IDA PMID:22026644; IEA
- CTK2 (Ctk2p): involved in, IDA PMID:12504017

Complexes and other annotated entities (3):
- Nuclear cap-binding complex: involved in, IMP PMID:10733586
- Carboxy-terminal domain protein kinase complex: involved in, IDA PMID:12504017
- mRNA cleavage factor complex CFIA: involved in, IDA PMID:22026644
